Disease: mantle cell lymphoma
Species: Homo sapiens
Database: Alliance of Genome Resources disease annotations
Description: A B-cell lymphocytic neoplasm due to CD5 positive antigen-naive pregerminal center B-cell within the mantle zone that surrounds normal germinal center follicles.
Identifier: DOID:0050746
Synonyms: Centrocytic Small-Cell Lymphoma; centrocytic small-cell lymphomas; Diffuse Lymphocytic Lymphoma, Poorly Differentiated; Lymphoma, Lymphocytic, Diffuse, Intermediate Differentiated; Lymphoma, Lymphocytic, Intermediate; Mantle-Cell Lymphomas
Parent terms: is a B-cell lymphoma
Evidence codes: IAGP association of genotype and phenotype; IDA direct assay; IEA electronic annotation; IEP expression pattern; IMP mutant phenotype

Associated genes (7):
- BTK (Bruton tyrosine kinase): implicated, IMP PMID:23045577
- CCDC50 (coiled-coil domain containing 50): implicated, IDA PMID:19641524
- CCND1 (cyclin D1): marker, IEP PMID:24060591
- CCND2 (cyclin D2): implicated via orthology, IEA based on Ccnd2 (Mmu)
- CD79B (CD79b molecule): marker, IEP PMID:10329919 | implicated, IMP PMID:17374736
- PRAME (PRAME nuclear receptor transcriptional regulator): marker, IEP PMID:16620968
- TNFRSF10A (TNF receptor superfamily member 10a): implicated, IAGP PMID:15531454; IAGP PMID:16217763
